Organism: Homo sapiens
Source: miEAA, miRTarBase mature

microRNAs (88):
- hsa-miR-5692a
- hsa-miR-4487
- hsa-miR-582-5p
- hsa-miR-526b-3p
- hsa-let-7b-3p
- hsa-miR-558
- hsa-miR-20a-5p
- hsa-miR-362-3p
- hsa-miR-17-5p
- hsa-miR-548c-3p
- hsa-miR-374c-3p
- hsa-miR-3924
- hsa-miR-20b-5p
- hsa-miR-603
- hsa-miR-381-3p
- hsa-miR-329-3p
- hsa-miR-3613-3p
- hsa-miR-1277-5p
- hsa-miR-4796-3p
- hsa-miR-548n
- hsa-miR-4668-3p
- hsa-miR-3622a-3p
- hsa-miR-519d-3p
- hsa-miR-6806-3p
- hsa-miR-135a-5p
- hsa-miR-4789-5p
- hsa-miR-183-3p
- hsa-let-7f-1-3p
- hsa-miR-544b
- hsa-miR-6894-3p
- hsa-miR-511-3p
- hsa-let-7a-2-3p
- hsa-miR-127-5p
- hsa-miR-4793-3p
- hsa-miR-1468-3p
- hsa-miR-4452
- hsa-miR-548t-5p
- hsa-miR-548p
- hsa-miR-6869-5p
- hsa-miR-23b-3p
- hsa-miR-3622b-3p
- hsa-miR-6809-3p
- hsa-miR-106a-5p
- hsa-let-7a-3p
- hsa-miR-218-5p
- hsa-miR-3160-3p
- hsa-miR-302f
- hsa-miR-1228-3p
- hsa-miR-130a-5p
- hsa-miR-3119
- hsa-miR-33a-5p
- hsa-miR-374a-5p
- hsa-miR-181a-5p
- hsa-miR-4766-3p
- hsa-miR-153-5p
- hsa-miR-4724-5p
- hsa-miR-548l
- hsa-miR-23a-3p
- hsa-miR-106b-5p
- hsa-let-7g-3p
- hsa-miR-548az-5p
- hsa-miR-300
- hsa-miR-3928-5p
- hsa-miR-93-5p
- hsa-miR-4325
- hsa-miR-8485
- hsa-miR-3919
- hsa-miR-3609
- hsa-miR-135b-5p
- hsa-miR-24-3p
- hsa-miR-187-5p
- hsa-miR-5011-5p
- hsa-miR-3941
- hsa-miR-4328
- hsa-miR-4768-5p
- hsa-miR-4797-5p
- hsa-miR-190a-3p
- hsa-miR-98-3p
- hsa-miR-4684-5p
- hsa-miR-23c
- hsa-miR-548ah-5p
- hsa-miR-223-5p
- hsa-miR-5580-3p
- hsa-miR-6514-3p
- hsa-miR-139-5p
- hsa-miR-20a-3p
- hsa-miR-6833-3p
- hsa-miR-3123

microRNA set: HMGB2
